# facultative heterochromatin formation

Organism: Bos taurus
Source: Gene Ontology annotations
Aspect: biological process
Evidence codes: IEA electronic annotation

The compaction of chromatin into a conformation that is refractory to transcription but that can be converted to euchromatin and allow transcription in specific contexts. These can be temporal (e.g., developmental states or specific cell-cycle stages), spatial (e.g., nuclear localization changes from the center to the periphery or vice versa due to exogenous factors/signals), or parental/heritable (e.g., monoallelic gene expression). In metazoa, this involves the methylation of histone H3K27, and in certain cases methylation of H3K9. On the other hand, in unicellular eukaryotes, only methylation of H3K9 is involved and H3K27 is not methylated.

Genes annotated directly (3):
- EED (embryonic ectoderm development): involved in, IEA
- H1-2 (H1.2 linker histone, cluster member): involved in, IEA
- SUZ12 (SUZ12 polycomb repressive complex 2 subunit): involved in, IEA

Further genes annotated to more specific terms (6):
BEND3, RRP8, SIRT1, SIRT2, SMARCA5, SUV39H1

Identifier: GO:0140718
Synonyms: facultative heterochromatin assembly; fHC assembly
Parent terms: is a heterochromatin formation
Child terms with annotated genes: rDNA heterochromatin formation (6)
